GO term: cell integrity MAPK cascade
Species: Saccharomyces cerevisiae S288C
Database: Gene Ontology annotations
Description: A MAPK cascade that specifically ensures the maintenance and regulation of cellular structure in response to external signals, including plasma membrane stretching or cell wall alteration, to coordinate cellular responses such as growth, differentiation, and stress adaptation, thereby preserving cell integrity. Contains the  SLT2 (S.cerevisiae)/Pmk1 (S.pombe) MAP kinase or orthologs.
Identifier: GO:0000196
Synonyms: cell integrity MAPK pathway
Parent terms: is a stress-activated MAPK cascade
Aspect: biological process
Evidence codes: IBA biological aspect of ancestor; IEA electronic annotation; IGI genetic interaction; IMP mutant phenotype

Genes annotated directly (10):
- STE11 (mitogen-activated protein kinase kinase kinase STE11): involved in, IGI with DPM1 PMID:10880465
- PKH3 (protein kinase PKH3): involved in, IGI with PKH1 PMID:10567559; IGI with PKH2 PMID:10567559; IEA
- MKK1 (mitogen-activated protein kinase kinase MKK1): involved in, IGI with PKC1 PMID:8386320; IGI with SLT2, MKK2 PMID:8386320; IGI with BCK1 PMID:8386320; IBA; 1 more
- PKH2 (serine/threonine protein kinase PKH2): involved in, IGI with PKH1 PMID:10567559; IMP PMID:10567559; IEA
- STE7 (mitogen-activated protein kinase kinase STE7): involved in, IGI with DPM1 PMID:10880465
- MKK2 (putative mitogen-activated protein kinase kinase MKK2): involved in, IGI with PKC1 PMID:8386320; IGI with SLT2, MKK1 PMID:8386320; IBA; IEA
- SDP1 (mitogen-activated protein kinase tyrosine protein phosphatase SDP1): involved in, IGI with MKK1 PMID:11923319
- PKH1 (serine/threonine protein kinase PKH1): involved in, IGI with PKH2 PMID:10567559; IMP PMID:10567559; IEA
- SLT2 (mitogen-activated serine/threonine-protein kinase SLT2): involved in, IGI with BCK1 PMID:8386319; IGI with MKK1, MKK2 PMID:8386320
- BCK1 (mitogen-activated protein kinase kinase kinase BCK1): involved in, IGI with PKC1 PMID:1729597; IGI with MKK1 PMID:8386320
